SPAG8 (Homo sapiens): relations recorded in curated interaction databases

SPAG8 interacts with ACTMAP (IntAct/BioGRID) [PMID 32296183]; APP (IntAct) [PMID 32814053]; ARMC5 (IntAct/BioGRID) [PMID 32296183]; ATXN1 (IntAct) [PMID 32814053]; ATXN3 (IntAct) [PMID 32814053]; B9D2 (IntAct/BioGRID) [PMID 32296183]; BATF2 (IntAct/BioGRID) [PMID 32296183]; BSCL2 (IntAct) [PMID 32814053]; CARM1 (IntAct/BioGRID) [PMID 23455924]; CCDC120 (IntAct/BioGRID) [PMID 32296183]; CCNC (IntAct/BioGRID) [PMID 32296183]; CCT5 (IntAct) [PMID 32814053]; CDC23 (IntAct/BioGRID) [PMID 32296183]; CFP (IntAct/BioGRID) [PMID 32296183]; CISD2 (IntAct) [PMID 32814053]; CSTF2 (IntAct/BioGRID) [PMID 25416956, 32296183]; CSTF2T (IntAct/BioGRID) [PMID 32296183]; CTAG1A (IntAct/BioGRID) [PMID 32296183]; CTAG1B (IntAct/BioGRID) [PMID 32296183]; DCTN1 (IntAct) [PMID 32814053]; DMRT3 (IntAct/BioGRID) [PMID 32296183]; DMWD (IntAct) [PMID 32814053]; DOK3 (IntAct/BioGRID) [PMID 32296183]; DTX2 (IntAct/BioGRID) [PMID 25416956]; DYNLL2 (IntAct/BioGRID) [PMID 32296183].
SPAG8 interacts with EGFL7 (IntAct/BioGRID) [PMID 32296183]; EGFR (BioGRID) [PMID 28065597]; FAM168B (IntAct/BioGRID) [PMID 32296183]; FAM222B (IntAct) [PMID 32296183]; FRS3 (IntAct) [PMID 32296183]; GARS1 (IntAct) [PMID 32814053]; GIGYF1 (IntAct/BioGRID) [PMID 32296183]; GLYCTK (IntAct/BioGRID) [PMID 32296183]; GPSM3 (IntAct/BioGRID) [PMID 32296183]; HEMK1 (IntAct) [PMID 32296183]; HR (IntAct/BioGRID) [PMID 32296183]; HSPB1 (IntAct) [PMID 32814053]; HTT (IntAct) [PMID 32814053]; INCA1 (IntAct/BioGRID) [PMID 32296183]; INTS11 (IntAct/BioGRID) [PMID 32296183]; JMJD4 (IntAct/BioGRID) [PMID 23455924]; KDM3B (IntAct/BioGRID) [PMID 23455924]; KIF1B (IntAct) [PMID 32814053]; KLHL32 (IntAct/BioGRID) [PMID 25416956]; KRT34 (IntAct/BioGRID) [PMID 32296183]; KRTAP10-8 (IntAct/BioGRID) [PMID 32296183]; KRTAP11-1 (IntAct/BioGRID) [PMID 32296183]; KRTAP13-3 (IntAct/BioGRID) [PMID 32296183]; KRTAP15-1 (IntAct/BioGRID) [PMID 32296183]; KRTAP19-2 (IntAct/BioGRID) [PMID 32296183].
SPAG8 interacts with KRTAP19-6 (IntAct/BioGRID) [PMID 32296183]; KRTAP19-7 (IntAct/BioGRID) [PMID 32296183]; KRTAP21-2 (IntAct/BioGRID) [PMID 32296183]; KRTAP26-1 (IntAct/BioGRID) [PMID 32296183]; KRTAP3-1 (IntAct/BioGRID) [PMID 32296183]; KRTAP6-2 (IntAct/BioGRID) [PMID 32296183]; KRTAP7-1 (IntAct/BioGRID) [PMID 32296183]; LASP1 (IntAct/BioGRID) [PMID 32296183]; MEOX1 (IntAct/BioGRID) [PMID 32296183]; METTL15 (IntAct/BioGRID) [PMID 32296183]; MGAT5B (BioGRID) [PMID 32296183]; NDRG1 (IntAct) [PMID 32814053]; NDUFV1 (IntAct) [PMID 32814053]; NEDD4L (BioGRID) [PMID 19953087]; NEFL (IntAct) [PMID 32814053]; NHLRC4 (IntAct/BioGRID) [PMID 32296183]; NSD3 (IntAct/BioGRID) [PMID 23455924]; NUDT21 (IntAct/BioGRID) [PMID 32296183]; PATZ1 (IntAct/BioGRID) [PMID 32296183]; PEF1 (IntAct/BioGRID) [PMID 32296183]; PEX7 (IntAct) [PMID 32814053]; PFDN5 (IntAct/BioGRID) [PMID 32296183]; PHF1 (IntAct/BioGRID) [PMID 32296183]; PINK1 (IntAct) [PMID 32814053]; PITX1 (IntAct/BioGRID) [PMID 24722188, 32296183].
SPAG8 interacts with PLA2G10 (IntAct/BioGRID) [PMID 32296183]; PPT1 (IntAct) [PMID 32814053]; PRKN (IntAct) [PMID 32814053]; PRMT1 (IntAct/BioGRID) [PMID 23455924]; PRMT2 (IntAct/BioGRID) [PMID 23455924]; PRMT5 (IntAct/BioGRID) [PMID 23455924]; PRPS1 (IntAct) [PMID 32814053]; PRR35 (IntAct/BioGRID) [PMID 32296183]; PSEN1 (IntAct) [PMID 32814053]; RAN (HPRD) [PMID 15014887]; RANBP9 (BioGRID) [PMID 15014887]; RBP3 (IntAct/BioGRID) [PMID 32296183]; RIPK4 (IntAct/BioGRID) [PMID 32296183]; RNF11 (IntAct) [PMID 32814053]; RNF125 (BioGRID) [PMID 32296183]; RUSC1 (IntAct/BioGRID) [PMID 32296183]; SERGEF (IntAct/BioGRID) [PMID 32296183]; SMUG1 (IntAct/BioGRID) [PMID 32296183]; SMYD1 (IntAct/BioGRID) [PMID 32296183]; SNCA (IntAct) [PMID 32814053]; SNRPB (IntAct/BioGRID) [PMID 32296183]; SNRPC (IntAct/BioGRID) [PMID 25416956, 32296183]; SPRED1 (IntAct) [PMID 32814053]; SYNGAP1 (IntAct/BioGRID) [PMID 32296183]; TARDBP (IntAct) [PMID 32814053].
SPAG8 interacts with TEKT3 (IntAct/BioGRID) [PMID 32296183]; TEKT5 (IntAct/BioGRID) [PMID 32296183]; TENT5B (IntAct/BioGRID) [PMID 32296183]; TRIB3 (IntAct/BioGRID) [PMID 32296183]; TRIM42 (IntAct/BioGRID) [PMID 32296183]; TSC1 (IntAct/BioGRID) [PMID 32296183, 32814053]; TTC23 (IntAct/BioGRID) [PMID 32296183]; UBAP2 (IntAct/BioGRID) [PMID 32296183]; UBQLN1 (IntAct/BioGRID) [PMID 32296183]; UBQLN4 (IntAct/BioGRID/HPRD) [PMID 16713569]; USP2 (IntAct/BioGRID) [PMID 32296183]; VPS37C (IntAct/BioGRID) [PMID 32296183]; WFS1 (IntAct) [PMID 32814053]; YARS1 (IntAct) [PMID 32814053]; YPEL3 (BioGRID) [PMID 32296183]; ZBTB32 (IntAct/BioGRID) [PMID 32296183]; ZIC1 (IntAct/BioGRID) [PMID 32296183]; ZNF34 (BioGRID) [PMID 32296183]; ZNF581 (IntAct/BioGRID) [PMID 32296183].